Organism: Homo sapiens
Source: TFLink, small- and large-scale evidence (part 3 of 3)

Targets, continued:
RBPJL RBPMS RBSN RBX1 RC3H1 RC3H2 RCAN1 RCAN2 RCAN3 RCBTB2 RCC1 RCC1L RCC2 RCCD1 RCE1 RCHY1 RCL1 RCN1 RCN2 RCN3 RCOR1 RCOR3 RDH10 RDH11 RDH14
RDH5 RDM1 RDX RECK RECQL RECQL4 RECQL5 REEP4 REEP5 REEP6 REG4 REL RELA RELCH RELL1 RELL2 RELT REPIN1 REPS1 RER1 RERE RERG RESF1 RESP18 REST
RETREG2 RETREG3 RETSAT REV1 REV3L REX1BD REXO1 REXO2 REXO4 REXO5 RFC1 RFC2 RFC3 RFC4 RFC5 RFESD RFFL RFK RFLNA RFNG RFPL2 RFT1 RFTN1 RFWD3 RFX1
RFX2 RFX3 RFX8 RFXANK RFXAP RGCC RGL1 RGL2 RGL3 RGMA RGMB RGN RGP1 RGPD2 RGS10 RGS12 RGS14 RGS16 RGS17 RGS19 RGS2 RGS20 RGS3 RGS5 RGS6
RGS7 RGS9 RGS9BP RHBDD1 RHBDD2 RHBDD3 RHBDF1 RHBDF2 RHCE RHEB RHEBL1 RHNO1 RHOA RHOB RHOBTB1 RHOBTB2 RHOBTB3 RHOC RHOD RHOF RHOG RHOH RHOJ RHOQ RHOT1
RHOT2 RHOU RHPN1 RHPN2 RIBC1 RIC1 RIC8A RIC8B RICTOR RIDA RIF1 RIGI RIIAD1 RILP RILPL1 RIMKLB RIMOC1 RIMS2 RIMS3 RIN1 RIN2 RING1 RINL RINT1 RIOK1
RIOK2 RIOK3 RIOX1 RIPK1 RIPK2 RIPK4 RIPOR1 RIPOR2 RIPOR3 RIPPLY2 RIT1 RITA1 RLIG1 RLIM RMC1 RMDN1 RMDN2 RMDN3 RMI1 RMI2 RMND1 RMND5A RMND5B RMP64 RNASE11
RNASE4 RNASEH1 RNASEH2A RNASEH2B RNASEH2C RNASET2 RND1 RND2 RND3 RNF10 RNF103 RNF11 RNF111 RNF113A RNF114 RNF115 RNF121 RNF123 RNF126 RNF128 RNF13 RNF130 RNF135 RNF138 RNF139
RNF14 RNF141 RNF144B RNF145 RNF146 RNF149 RNF150 RNF157 RNF166 RNF167 RNF168 RNF169 RNF170 RNF175 RNF181 RNF182 RNF185 RNF187 RNF19A RNF19B RNF2 RNF20 RNF207 RNF212B RNF213
RNF214 RNF215 RNF216 RNF217 RNF220 RNF227 RNF24 RNF25 RNF26 RNF32 RNF34 RNF38 RNF39 RNF4 RNF40 RNF41 RNF43 RNF44 RNF5 RNF6 RNF7 RNF8 RNFT1 RNFT2 RNGTT
RNH1 RNMT RNPEP RNPEPL1 RNPS1 RO60 ROBO1 ROBO2 ROBO3 ROBO4 ROCK1 ROCK2 ROGDI ROM1 ROMO1 ROR1 ROR2 RORA RP2 RP9 RPA2 RPA3 RPAIN RPAP1 RPAP2
RPAP3 RPEL1 RPF1 RPF2 RPGR RPGRIP1L RPH3AL RPIA RPL10 RPL10A RPL11 RPL12 RPL13 RPL13A RPL14 RPL15 RPL17 RPL17-C18orf32 RPL18 RPL18A RPL19 RPL21 RPL22 RPL22L1 RPL23
RPL24 RPL26 RPL26L1 RPL27 RPL27A RPL28 RPL29 RPL3 RPL30 RPL32 RPL34 RPL35 RPL35A RPL36 RPL36A RPL36A-HNRNPH2 RPL37 RPL37A RPL38 RPL39 RPL39L RPL3L RPL4 RPL41 RPL5
RPL6 RPL7 RPL7A RPL7L1 RPL8 RPLP0 RPLP1 RPLP2 RPN1 RPN2 RPP14 RPP21 RPP25L RPP30 RPP38 RPP40 RPRD1A RPRD1B RPRD2 RPRM RPRML RPS10 RPS10-NUDT3 RPS11 RPS12
RPS13 RPS14 RPS15 RPS15A RPS16 RPS17 RPS18 RPS19 RPS19BP1 RPS2 RPS20 RPS21 RPS24 RPS25 RPS26 RPS27 RPS27A RPS27L RPS28 RPS29 RPS3 RPS3A RPS4X RPS4Y1 RPS5
RPS6 RPS6KA1 RPS6KA2 RPS6KA3 RPS6KA4 RPS6KA5 RPS6KA6 RPS6KB1 RPS6KB2 RPS6KC1 RPS6KL1 RPS7 RPS8 RPS9 RPSA RPTOR RPUSD3 RPUSD4 RRAGA RRAGC RRAGD RRAS RRAS2 RRBP1 RREB1
RRM1 RRM2 RRM2B RRN3 RRP1 RRP12 RRP15 RRP1B RRP36 RRP7A RRP8 RRP9 RRS1 RSAD1 RSAD2 RSBN1 RSBN1L RSF1 RSL1D1 RSL24D1 RSPH1 RSPH14 RSPH3 RSPH9 RSPO2
RSPO3 RSPRY1 RSRC1 RSRC2 RSRP1 RSU1 RTCA RTEL1 RTEL1-TNFRSF6B RTF1 RTF2 RTKN RTKN2 RTL10 RTN2 RTN4 RTN4IP1 RTN4RL1 RTRAF RTTN RUBCN RUFY3 RUFY4 RUNDC1 RUNDC3A
RUNDC3B RUNX1 RUNX1T1 RUNX2 RUNX3 RUSC1 RUSC2 RUSF1 RUVBL1 RUVBL2 RWDD1 RWDD2A RWDD2B RWDD3 RWDD4 RXFP1 RXFP4 RXRB RXYLT1 RYBP RYK S100A10 S100A11 S100A12 S100A16
S100A2 S100A3 S100A9 S100P S100PBP S1PR3 S1PR4 SAA4 SAAL1 SAC3D1 SACK1B SACK1D SACK1E SACK1G SACK1H SACM1L SACS SAE1 SAFB SAFB2 SALL1 SALL2 SALL4 SAMD10 SAMD11
SAMD13 SAMD14 SAMD15 SAMD3 SAMD4A SAMD4B SAMD8 SAMHD1 SAMM50 SAMTOR SANBR SAP130 SAP18 SAP30 SAP30BP SAP30L SAPCD2 SAR1A SAR1B SARAF SARDH SARNP SARS1 SARS2 SART1
SART3 SASH1 SASS6 SAT1 SAT2 SATB1 SATB2 SAV1 SAXO1 SAXO2 SAXO4 SAXO5 SAXO6 SAYSD1 SBDS SBF2 SBK1 SBNO1 SBNO2 SC5D SCAF1 SCAF11 SCAF4 SCAF8 SCAI
SCAMP1 SCAMP2 SCAMP3 SCAMP4 SCAMP5 SCAND1 SCAND3 SCAP SCAPER SCARA3 SCARB1 SCARF2 SCD SCD5 SCFD1 SCFD2 SCG2 SCG3 SCG5 SCGN SCHIP1 SCLT1 SCLY SCML4 SCN1B
SCN3B SCN5A SCN8A SCN9A SCNM1 SCNN1A SCNN1D SCNN1G SCO1 SCO2 SCOC SCP2 SCRIB SCRN1 SCRN2 SCRN3 SCRT1 SCUBE1 SCUBE2 SCUBE3 SCYL1 SCYL2 SCYL3 SDAD1 SDC1
SDC2 SDCBP SDCBP2 SDCCAG8 SDE2 SDF2 SDF2L1 SDF4 SDHA SDHAF1 SDHAF2 SDHAF3 SDHAF4 SDHB SDHC SDHD SDK1 SDR39U1 SDSL SEC11A SEC11C SEC13 SEC14L1 SEC14L2 SEC14L5
SEC16A SEC16B SEC22A SEC22B SEC22C SEC23A SEC23B SEC23IP SEC24A SEC24B SEC24C SEC31A SEC31B SEC61A1 SEC61A2 SEC61B SEC61G SEC62 SEC63 SECISBP2 SECISBP2L SECTM1 SEH1L SEL1L SEL1L2
SEL1L3 SELENBP1 SELENOH SELENOI SELENOK SELENOM SELENON SELENOO SELENOP SELENOS SELENOT SELENOV SELENOW SELL SEMA3A SEMA3B SEMA3C SEMA3D SEMA3F SEMA3G SEMA4B SEMA4C SEMA4F SEMA5A SEMA6A
SEMA6C SEMA6D SEMA7A SENP1 SENP2 SENP3 SENP5 SENP6 SENP7 SENP8 SEPSECS SEPTIN1 SEPTIN10 SEPTIN11 SEPTIN2 SEPTIN5 SEPTIN7 SEPTIN8 SEPTIN9 SERAC1 SERBP1 SERF2 SERGEF SERHL2 SERINC1
SERINC2 SERINC3 SERINC4 SERINC5 SERP1 SERPINA1 SERPINA11 SERPINA12 SERPINA5 SERPINA6 SERPINB1 SERPINB6 SERPINB7 SERPINB8 SERPINE1 SERPINE2 SERPINF1 SERPINH1 SERPINI1 SERTAD1 SERTAD2 SERTAD3 SESN1 SESN2 SESN3
SESTD1 SET SETBP1 SETD1A SETD1B SETD2 SETD3 SETD5 SETD6 SETD7 SETD9 SETDB1 SETDB2 SETMAR SETX SEZ6 SEZ6L2 SF1 SF3A1 SF3A2 SF3A3 SF3B1 SF3B2 SF3B3 SF3B4
SF3B5 SF3B6 SFI1 SFMBT1 SFN SFPQ SFR1 SFSWAP SFT2D1 SFT2D2 SFT2D3 SFTA2 SFXN1 SFXN2 SFXN3 SFXN4 SFXN5 SGCD SGF29 SGK1 SGK3 SGMS1 SGMS2 SGO1 SGO2
SGPL1 SGPP1 SGPP2 SGSH SGSM1 SGSM2 SGSM3 SGTA SGTB SH2B1 SH2B2 SH2B3 SH2D2A SH2D3C SH2D4A SH2D5 SH2D6 SH2D7 SH3BGR SH3BGRL3 SH3BP1 SH3BP2 SH3BP4 SH3BP5 SH3BP5L
SH3D19 SH3GL1 SH3GL2 SH3GLB1 SH3KBP1 SH3PXD2A SH3PXD2B SH3RF1 SH3RF2 SH3RF3 SH3TC1 SH3TC2 SH3YL1 SHANK2 SHARPIN SHBG SHC1 SHC4 SHCBP1L SHFL SHH SHISA4 SHISA5 SHKBP1 SHLD1
SHLD2 SHLD3 SHMT1 SHMT2 SHOC2 SHOX SHOX2 SHPK SHQ1 SHROOM1 SHROOM2 SHROOM3 SHTN1 SIAE SIAH1 SIAH2 SIDT1 SIDT2 SIGIRR SIGMAR1 SIK2 SIK3 SIKE1 SIL1 SIM1
SIN3A SINHCAF SIPA1L1 SIPA1L3 SIRAL1 SIRAL2 SIRPA SIRT1 SIRT2 SIRT3 SIRT4 SIRT5 SIRT6 SIRT7 SIVA1 SIX1 SIX2 SIX4 SIX5 SKA1 SKA2 SKA3 SKAP2 SKI SKIC2
SKIC3 SKIC8 SKIDA1 SKIL SKP1 SKP2 SLAIN2 SLBP SLC10A3 SLC11A1 SLC11A2 SLC12A1 SLC12A2 SLC12A4 SLC12A6 SLC12A8 SLC12A9 SLC13A3 SLC13A4 SLC15A4 SLC16A1 SLC16A11 SLC16A13 SLC16A14 SLC16A2
SLC16A3 SLC16A5 SLC16A6 SLC16A7 SLC16A9 SLC17A6 SLC17A7 SLC17A9 SLC18B1 SLC19A3 SLC1A1 SLC1A4 SLC1A5 SLC20A1 SLC20A2 SLC22A11 SLC22A16 SLC22A23 SLC22A31 SLC22A4 SLC22A5 SLC23A2 SLC24A1 SLC24A3 SLC25A10
SLC25A11 SLC25A12 SLC25A13 SLC25A14 SLC25A15 SLC25A16 SLC25A19 SLC25A20 SLC25A21 SLC25A24 SLC25A25 SLC25A26 SLC25A28 SLC25A29 SLC25A3 SLC25A30 SLC25A32 SLC25A35 SLC25A36 SLC25A37 SLC25A38 SLC25A39 SLC25A4 SLC25A40 SLC25A42
SLC25A43 SLC25A44 SLC25A45 SLC25A46 SLC25A47 SLC25A5 SLC25A51 SLC25A6 SLC26A11 SLC26A2 SLC26A6 SLC27A1 SLC27A2 SLC27A3 SLC27A4 SLC27A5 SLC28A1 SLC29A1 SLC29A2 SLC29A3 SLC2A1 SLC2A10 SLC2A11 SLC2A14 SLC2A2
SLC2A3 SLC2A4 SLC2A4RG SLC2A5 SLC2A6 SLC2A8 SLC2A9 SLC30A4 SLC30A5 SLC30A6 SLC30A7 SLC30A9 SLC31A1 SLC31A2 SLC33A1 SLC33A2 SLC34A1 SLC35A1 SLC35A2 SLC35A3 SLC35A4 SLC35A5 SLC35B1 SLC35B3 SLC35B4
SLC35C1 SLC35D1 SLC35D2 SLC35D3 SLC35D4 SLC35E1 SLC35E2A SLC35E2B SLC35E3 SLC35F2 SLC35F5 SLC35F6 SLC35G1 SLC35G2 SLC35H1 SLC36A1 SLC36A4 SLC37A2 SLC37A3 SLC38A10 SLC38A11 SLC38A12 SLC38A2 SLC38A6 SLC38A9
SLC39A1 SLC39A10 SLC39A11 SLC39A12 SLC39A13 SLC39A14 SLC39A3 SLC39A4 SLC39A6 SLC39A7 SLC39A8 SLC39A9 SLC3A2 SLC40A1 SLC41A1 SLC41A3 SLC43A1 SLC43A2 SLC44A1 SLC44A2 SLC44A3 SLC45A4 SLC46A3 SLC48A1 SLC49A3
SLC49A4 SLC4A10 SLC4A11 SLC4A1AP SLC4A2 SLC4A4 SLC4A7 SLC4A8 SLC50A1 SLC51A SLC51B SLC52A2 SLC52A3 SLC5A11 SLC5A2 SLC5A3 SLC5A6 SLC60A2 SLC61A1 SLC66A1 SLC66A1LP SLC66A2 SLC66A3 SLC67A1 SLC67A2
SLC68A1 SLC6A12 SLC6A14 SLC6A15 SLC6A17 SLC6A3 SLC6A6 SLC6A8 SLC6A9 SLC71A1 SLC71A2 SLC71A3P SLC75A1 SLC7A10 SLC7A11 SLC7A2 SLC7A5 SLC7A6 SLC7A6OS SLC7A7 SLC8A2 SLC8B1 SLC9A1 SLC9A5 SLC9A6
SLC9A7 SLC9A8 SLC9B1 SLC9B2 SLC9D1 SLCO2A1 SLCO2B1 SLCO4A1 SLCO4C1 SLCO5A1 SLF1 SLF2 SLIRP SLMAP SLTM SLU7 SLX4 SLX9 SMAD1 SMAD2 SMAD3 SMAD4 SMAD5 SMAD6 SMAD7
SMAD9 SMAP1 SMAP2 SMARCA1 SMARCA2 SMARCA4 SMARCAD1 SMARCAL1 SMARCB1 SMARCC1 SMARCC2 SMARCD1 SMARCD2 SMARCD3 SMARCE1 SMC1A SMC2 SMC3 SMC5 SMC6 SMCHD1 SMCO4 SMCR8 SMDT1 SMG1
SMG5 SMG6 SMG7 SMG8 SMG9 SMIM1 SMIM12 SMIM13 SMIM14 SMIM15 SMIM19 SMIM20 SMIM22 SMIM24 SMIM26 SMIM29 SMIM30 SMIM31 SMIM35 SMIM7 SMIM8 SMLR1 SMNDC1 SMO SMOC1
SMOX SMPD1 SMPD2 SMPD3 SMPD4 SMPDL3A SMS SMTN SMU1 SMUG1 SMURF1 SMYD2 SNAI1 SNAI2 SNAI3 SNAP23 SNAP25 SNAP29 SNAP47 SNAPC2 SNAPC3 SNAPC4 SNAPC5 SNAPIN SNCA
SNCAIP SND1 SNED1 SNF8 SNPH SNRK SNRNP200 SNRNP25 SNRNP27 SNRNP35 SNRNP70 SNRPA SNRPA1 SNRPB SNRPB2 SNRPC SNRPD1 SNRPD2 SNRPD3 SNRPE SNRPF SNRPG SNRPN SNTB1 SNTB2
SNTG1 SNU13 SNUPN SNURF SNX1 SNX10 SNX11 SNX12 SNX13 SNX14 SNX15 SNX16 SNX17 SNX18 SNX19 SNX2 SNX21 SNX22 SNX24 SNX25 SNX27 SNX29 SNX3 SNX30 SNX31
SNX33 SNX4 SNX5 SNX7 SNX8 SNX9 SOAT1 SOAT2 SOCS1 SOCS2 SOCS3 SOCS4 SOCS5 SOCS6 SOCS7 SOD1 SOD2 SON SORBS1 SORBS2 SORBS3 SORD SORL1 SORT1 SOS1
SOS2 SOWAHB SOWAHC SOWAHD SOX10 SOX12 SOX13 SOX18 SOX6 SOX7 SOX8 SOX9 SP1 SP100 SP110 SP140L SP2 SP3 SP4 SP5 SP6 SP7 SPA17 SPACA1 SPACA5
SPACA6 SPACA9 SPAG1 SPAG16 SPAG4 SPAG5 SPAG7 SPAG8 SPAG9 SPARC SPART SPAST SPATA1 SPATA12 SPATA13 SPATA17 SPATA18 SPATA2 SPATA20 SPATA32 SPATA33 SPATA4 SPATA6 SPATA6L SPATA7
SPATS2 SPATS2L SPC24 SPC25 SPCS1 SPCS2 SPCS3 SPDL1 SPECC1 SPEF2 SPEG SPEN SPESP1 SPG11 SPG21 SPG7 SPHK1 SPHK2 SPICE1 SPIDR SPIN1 SPIN3 SPIN4 SPINK2 SPINK4
SPINK5 SPINT1 SPIRE1 SPIRE2 SPMAP2L SPMIP4 SPMIP6 SPNS1 SPOCD1 SPOCK1 SPOCK2 SPON2 SPOP SPOPL SPOUT1 SPP1 SPPL2A SPPL2B SPPL3 SPRED1 SPRED2 SPRED3 SPRING SPRTN SPRY1
SPRY2 SPRY4 SPRYD3 SPRYD7 SPSB1 SPSB2 SPSB3 SPTAN1 SPTBN1 SPTBN4 SPTBN5 SPTLC1 SPTLC2 SPTSSA SPTSSB SPTY2D1 SPX SQLE SQOR SQSTM1 SRA1 SRARP SRBD1 SRC SRCAP
SRCIN1 SRD5A1 SRD5A3 SREBF1 SREBF2 SREK1 SREK1IP1 SRF SRFBP1 SRGAP1 SRGAP3 SRI SRM SRP14 SRP19 SRP54 SRP68 SRP9 SRPK2 SRPRA SRPRB SRPX2 SRRD SRRM1 SRRM2
SRRM3 SRRM5 SRRT SRSF1 SRSF10 SRSF11 SRSF2 SRSF4 SRSF5 SRSF6 SRSF7 SRSF8 SRSF9 SRXN1 SS18 SS18L1 SS18L2 SSB SSBP1 SSBP2 SSBP3 SSBP4 SSC4D SSC5D SSH1
SSH2 SSH3 SSNA1 SSPN SSR1 SSR2 SSR3 SSR4 SSRP1 SSTR5 SSU72 SSUH2 SSX2IP ST13 ST20 ST3GAL1 ST3GAL2 ST3GAL3 ST3GAL4 ST3GAL5 ST3GAL6 ST6GAL1 ST6GAL2 ST6GALNAC2 ST6GALNAC6
ST7 ST7L ST8SIA5 STAG1 STAG2 STAM STAM2 STAMBP STAMBPL1 STAP2 STARD10 STARD3 STARD3NL STARD4 STARD5 STARD6 STARD7 STARD8 STARD9 STAT1 STAT2 STAT3 STAT4 STAT5A STAT5B
STAT6 STAU1 STAU2 STC1 STC2 STEAP1 STEAP1B STEAP2 STEAP3 STEEP1 STIL STIM1 STIM2 STIMATE STIMATE-MUSTN1 STING1 STIP1 STK10 STK11 STK11IP STK16 STK17A STK17B STK24 STK25
STK26 STK3 STK31 STK32A STK32C STK33 STK35 STK36 STK38L STK4 STK40 STKLD1 STMN3 STMND1 STMP1 STN1 STOM STOML1 STOML2 STON2 STOX1 STPG1 STPG2 STRADA STRADB
STRAP STRBP STRIP1 STRIP2 STRN STRN4 STT3A STT3B STUB1 STX10 STX11 STX12 STX16 STX16-NPEPL1 STX18 STX1A STX1B STX3 STX4 STX5 STX6 STX8 STXBP1 STXBP2 STXBP3
STXBP5 STXBP5L STXBP6 STYK1 STYX STYXL1 SUB1 SUCLG1 SUCLG2 SUCO SUDS3 SUFU SUGCT SUGP1 SUGP2 SUGT1 SULF2 SULT1A1 SULT1A2 SULT2B1 SULT6B1 SUMF1 SUMF2 SUMO1 SUMO2
SUMO3 SUN1 SUN2 SUN3 SUOX SUPT20H SUPT3H SUPT4H1 SUPT5H SUPT6H SUPT7L SUPV3L1 SURF1 SURF2 SURF4 SURF6 SUSD1 SUSD2 SUV39H2 SUZ12 SVBP SVIL SVIP SVOP SWAP70
SWI5 SWT1 SYAP1 SYBU SYCE1L SYCE2 SYCE3 SYCN SYCP2 SYCP2L SYDE1 SYDE2 SYF2 SYMPK SYN1 SYN2 SYN3 SYNCRIP SYNE1 SYNE2 SYNGAP1 SYNGR2 SYNGR3 SYNGR4 SYNJ1
SYNJ2 SYNJ2BP SYNJ2BP-COX16 SYNM SYNPO SYNPO2 SYNRG SYP SYPL1 SYPL2 SYS1 SYS1-DBNDD2 SYT1 SYT11 SYT12 SYT14 SYT2 SYT4 SYT5 SYT7 SYT8 SYTL1 SYTL2 SYTL4 SYVN1
SZRD1 SZT2 TAB1 TAB2 TAB3 TACC1 TACC2 TACC3 TACO1 TADA1 TADA3 TAF1 TAF10 TAF11 TAF12 TAF13 TAF15 TAF1A TAF1B TAF1C TAF1D TAF2 TAF3 TAF4 TAF4B
TAF5L TAF6 TAF6L TAF7 TAF8 TAF9 TAF9B TAFA2 TAFAZZIN TAGLN TAGLN2 TAMALIN TAMM41 TANC1 TANGO6 TANK TAOK1 TAOK2 TAOK3 TAP2 TAPBP TAPT1 TARBP1 TARBP2 TARDBP
TARS2 TARS3 TAS1R1 TAS2R1 TAS2R14 TAS2R19 TASL TASOR TASOR2 TASP1 TATDN1 TATDN2 TATDN3 TAX1BP1 TAX1BP3 TBC1D1 TBC1D10A TBC1D10B TBC1D13 TBC1D14 TBC1D15 TBC1D16 TBC1D17 TBC1D19 TBC1D2
TBC1D20 TBC1D22A TBC1D22B TBC1D23 TBC1D24 TBC1D25 TBC1D2B TBC1D31 TBC1D4 TBC1D5 TBC1D7 TBC1D8 TBC1D9 TBC1D9B TBCA TBCB TBCC TBCCD1 TBCD TBCE TBCEL TBCK TBK1 TBKBP1 TBL1X
TBL1XR1 TBL2 TBL3 TBP TBPL1 TBX10 TBX15 TBX18 TBX2 TBX21 TBX3 TBX5 TBXA2R TBXAS1 TC2N TCAF1 TCAF2C TCAIM TCEA1 TCEA2 TCEANC TCEANC2 TCERG1 TCERG1L TCF12
TCF19 TCF24 TCF25 TCF3 TCF4 TCF7 TCF7L1 TCF7L2 TCFL5 TCHP TCIRG1 TCOF1 TCP1 TCP11L1 TCP11L2 TCTA TCTN1 TCTN3 TDP1 TDP2 TDRD10 TDRD15 TDRD3 TDRD7 TDRKH
TEAD1 TEAD2 TEAD3 TEAD4 TEC TECPR1 TECPR2 TECR TECTA TEDC1 TEDC2 TEF TEFM TEKT1 TELO2 TEN1 TENM2 TENM3 TENT4A TENT4B TENT5A TENT5B TENT5C TEP1 TEPSIN
TERF1 TERF2 TERF2IP TES TESC TESK1 TESK2 TESMIN TET1 TET3 TEX10 TEX14 TEX2 TEX22 TEX264 TEX30 TEX48 TEX56P TF TFAM TFAP2A TFAP2C TFAP4 TFB1M TFB2M
TFCP2 TFDP1 TFDP2 TFE3 TFEB TFF1 TFG TFIP11 TFPI TFPI2 TFPT TFR2 TFRC TGDS TGFA TGFB1 TGFB1I1 TGFB2 TGFB3 TGFBI TGFBR1 TGFBR2 TGFBR3 TGFBR3L TGFBRAP1
TGIF1 TGIF2 TGIF2-RAB5IF TGM2 TGM5 TGOLN2 TGS1 THADA THAP1 THAP10 THAP11 THAP12 THAP2 THAP3 THAP4 THAP5 THAP6 THAP7 THAP8 THBS1 THBS3 THBS4 THEM4 THEM6 THG1L
THNSL1 THOC1 THOC2 THOC3 THOC5 THOC6 THOC7 THOP1 THPO THRAP3 THRB THSD1 THSD4 THTPA THUMPD1 THUMPD2 THUMPD3 THY1 THYN1 TIA1 TIAL1 TIAM1 TICAM1 TICAM2 TICRR
TIFA TIGAR TIGD1 TIGD2 TIGD4 TIGD5 TIGD6 TIMM10 TIMM10B TIMM13 TIMM17A TIMM21 TIMM22 TIMM23 TIMM23B TIMM29 TIMM44 TIMM50 TIMM8A TIMM8B TIMM9 TIMMDC1 TIMP1 TIMP2 TIMP3
TINAG TINAGL1 TINF2 TIPARP TIPE1 TIPIN TIPRL TIRAP TJAP1 TJP1 TJP2 TJP3 TK1 TK2 TKFC TKT TLCD1 TLCD2 TLCD3B TLCD4 TLCD4-RWDD3 TLCD5 TLDC2 TLE1 TLE3
TLE4 TLE5 TLE6 TLK1 TLK2 TLL1 TLL2 TLN1 TLNRD1 TLR5 TLR9 TLX2 TM2D1 TM2D2 TM2D3 TM4SF1 TM4SF4 TM4SF5 TM7SF2 TM7SF3 TM9SF1 TM9SF2 TM9SF3 TM9SF4 TMA16
TMA7 TMBIM1 TMBIM4 TMBIM6 TMC1 TMC4 TMC6 TMC7 TMC8 TMCC1 TMCC2 TMCO1 TMCO4 TMCO5A TMCO6 TMED10 TMED2 TMED3 TMED4 TMED5 TMED7 TMED8 TMED9 TMEFF2 TMEM101
TMEM102 TMEM105 TMEM106B TMEM106C TMEM107 TMEM109 TMEM11 TMEM114 TMEM115 TMEM116 TMEM117 TMEM119 TMEM120A TMEM121 TMEM123 TMEM126A TMEM127 TMEM128 TMEM129 TMEM130 TMEM131 TMEM132A TMEM132B TMEM134 TMEM135
TMEM138 TMEM140 TMEM143 TMEM144 TMEM145 TMEM147 TMEM14A TMEM14B TMEM14C TMEM150A TMEM154 TMEM160 TMEM161A TMEM161B TMEM165 TMEM167A TMEM167B TMEM168 TMEM169 TMEM17 TMEM170A TMEM170B TMEM171 TMEM175 TMEM177
TMEM179B TMEM18 TMEM181 TMEM182 TMEM183A TMEM184A TMEM184B TMEM184C TMEM185B TMEM186 TMEM187 TMEM191B TMEM198 TMEM200A TMEM200B TMEM201 TMEM203 TMEM205 TMEM208 TMEM209 TMEM212 TMEM214 TMEM215 TMEM216 TMEM217
TMEM218 TMEM219 TMEM220 TMEM222 TMEM223 TMEM229B TMEM230 TMEM231 TMEM232 TMEM234 TMEM237 TMEM238 TMEM240 TMEM242 TMEM243 TMEM244 TMEM245 TMEM248 TMEM25 TMEM250 TMEM255B TMEM256 TMEM256-PLSCR3 TMEM258 TMEM259
TMEM260 TMEM263 TMEM266 TMEM267 TMEM268 TMEM35B TMEM37 TMEM38A TMEM38B TMEM39A TMEM39B TMEM41A TMEM41B TMEM42 TMEM43 TMEM44 TMEM45A TMEM50A TMEM50B TMEM51 TMEM52 TMEM52B TMEM53 TMEM59 TMEM60
TMEM61 TMEM62 TMEM63A TMEM63B TMEM64 TMEM65 TMEM67 TMEM68 TMEM69 TMEM70 TMEM71 TMEM74B TMEM79 TMEM80 TMEM82 TMEM87A TMEM87B TMEM8B TMEM9 TMEM91 TMEM92 TMEM94 TMEM97 TMEM98 TMEM9B
TMF1 TMIGD1 TMIGD3 TMLHE TMOD2 TMOD3 TMPO TMPPE TMSB10 TMSB4X TMT1B TMTC1 TMTC2 TMTC3 TMTC4 TMUB1 TMUB2 TMX1 TMX3 TMX4 TNC TNFAIP1 TNFAIP2 TNFAIP3 TNFAIP6
TNFAIP8 TNFRSF10A TNFRSF10B TNFRSF10C TNFRSF10D TNFRSF11B TNFRSF12A TNFRSF14 TNFRSF18 TNFRSF19 TNFRSF1A TNFRSF21 TNFSF10 TNFSF12 TNFSF4 TNIK TNIP1 TNIP2 TNIP3 TNK2 TNKS TNKS2 TNNC2 TNNI3K TNNT1
TNPO1 TNPO2 TNPO3 TNRC18 TNRC6A TNRC6B TNRC6C TNS1 TNS3 TNS4 TOB1 TOB2 TOE1 TOGARAM1 TOGARAM2 TOM1 TOM1L1 TOM1L2 TOMM20 TOMM20L TOMM22 TOMM34 TOMM40 TOMM5 TOMM6
TOMM7 TONSL TOP1 TOP1MT TOP2B TOP3A TOP3B TOP6BL TOPBP1 TOPORS TOR1A TOR1AIP1 TOR1AIP2 TOR1B TOR2A TOR4A TOX4 TP53 TP53BP1 TP53BP2 TP53I11 TP53I13 TP53I3 TP53INP1 TP53INP2
TP53RK TP53TG5 TPBG TPCN1 TPCN2 TPD52 TPD52L1 TPD52L2 TPGS1 TPGS2 TPH2 TPI1 TPK1 TPM1 TPM2 TPM3 TPM4 TPMT TPP2 TPPP TPR TPRA1 TPRG1 TPRG1L TPRKB
TPRN TPST1 TPT1 TRA2A TRA2B TRABD TRABD2A TRABD2B TRADD TRAF1 TRAF2 TRAF3 TRAF3IP2 TRAF4 TRAF6 TRAF7 TRAFD1 TRAJ30 TRAJ7 TRAK1 TRAK2 TRAM1 TRAM2 TRAP1 TRAPPC1
TRAPPC10 TRAPPC11 TRAPPC12 TRAPPC13 TRAPPC14 TRAPPC2 TRAPPC2B TRAPPC2L TRAPPC3 TRAPPC4 TRAPPC5 TRAPPC6A TRAPPC6B TRAPPC8 TRAPPC9 TRAV8-7 TRBJ2-4 TRBJ2-5 TRBJ2-6 TRBJ2-7 TRDMT1 TREM1 TREX1 TREX2 TRHDE
TRIAP1 TRIB1 TRIB2 TRIB3 TRIL TRIM11 TRIM13 TRIM14 TRIM15 TRIM16 TRIM23 TRIM24 TRIM25 TRIM26 TRIM27 TRIM28 TRIM29 TRIM3 TRIM31 TRIM32 TRIM33 TRIM35 TRIM36 TRIM37 TRIM38
TRIM39 TRIM4 TRIM40 TRIM41 TRIM44 TRIM45 TRIM46 TRIM47 TRIM52 TRIM56 TRIM59 TRIM62 TRIM65 TRIM67 TRIM68 TRIM69 TRIM7 TRIO TRIOBP TRIP10 TRIP11 TRIP12 TRIP13 TRIP4 TRIR
TRIT1 TRMO TRMT1 TRMT10B TRMT10C TRMT11 TRMT112 TRMT13 TRMT1L TRMT2A TRMT44 TRMT5 TRMT6 TRMT61A TRMT61B TRMT9B TRMU TRNAU1AP TRNP1 TRNT1 TROAP TRPC3 TRPC4 TRPC4AP TRPC6
TRPC7 TRPM4 TRPM6 TRPM7 TRPT1 TRPV2 TRUB1 TRUB2 TSACC TSC1 TSC2 TSC22D1 TSC22D2 TSC22D3 TSC22D4 TSEN15 TSEN2 TSEN34 TSEN54 TSFM TSG101 TSGA10 TSHR TSHZ1 TSHZ3
TSKU TSLIG1 TSLIG2 TSLIG3A TSLIG3B TSLIG3C TSLP TSN TSNARE1 TSNAX TSNAX-DISC1 TSNAXIP1 TSPAN1 TSPAN10 TSPAN12 TSPAN13 TSPAN14 TSPAN17 TSPAN3 TSPAN32 TSPAN33 TSPAN4 TSPAN6 TSPAN8 TSPAN9
TSPO TSPYL2 TSR1 TSR2 TSR3 TSSC4 TSSK3 TSSK6 TST TSTD1 TSTD2 TSTD3P TTBK2 TTC1 TTC12 TTC13 TTC14 TTC16 TTC17 TTC19 TTC21A TTC21B TTC23 TTC23L TTC27
TTC28 TTC29 TTC3 TTC31 TTC38 TTC39A TTC39B TTC39C TTC4 TTC5 TTC6 TTC7A TTC7B TTC8 TTC9C TTF1 TTF2 TTI1 TTI2 TTK TTL TTLL1 TTLL11 TTLL12 TTLL13
TTLL3 TTLL4 TTLL5 TTLL7 TTLL9 TTPAL TTYH1 TTYH2 TTYH3 TUB TUBA1B TUBA1C TUBA4A TUBA8 TUBAL3 TUBB TUBB2A TUBB2B TUBB3 TUBB4A TUBB4B TUBB8 TUBD1 TUBE1 TUBG1
TUBG2 TUBGCP2 TUBGCP3 TUBGCP4 TUBGCP5 TUBGCP6 TUFM TUFT1 TULP3 TULP4 TUSC2 TUSC3 TUT1 TUT4 TUT7 TVP23B TVP23C TWF1 TWF2 TWNK TWSG1 TXK TXLNA TXLNG TXN
TXN2 TXNDC11 TXNDC12 TXNDC15 TXNDC16 TXNDC17 TXNDC5 TXNDC9 TXNIP TXNL1 TXNL4A TXNL4B TXNRD1 TXNRD2 TYK2 TYMP TYMS TYRO3 TYSND1 TYW1 TYW1B TYW2 TYW3 TYW5 TZMP1
U2AF2 U2SURP UACA UAP1 UAP1L1 UBA1 UBA2 UBA3 UBA5 UBA52 UBA6 UBA7 UBAC1 UBAC2 UBALD1 UBALD2 UBAP1 UBAP2 UBAP2L UBASH3B UBB UBC UBE2A UBE2B UBE2C
UBE2D1 UBE2D2 UBE2D3 UBE2D4 UBE2E1 UBE2E2 UBE2E3 UBE2F UBE2F-SCLY UBE2G1 UBE2G2 UBE2H UBE2I UBE2J1 UBE2J2 UBE2K UBE2L3 UBE2L5 UBE2L6 UBE2M UBE2N UBE2O UBE2Q1 UBE2Q2 UBE2Q2P16
UBE2R2 UBE2S UBE2V1 UBE2V2 UBE2W UBE2Z UBE3A UBE3B UBE3C UBE3D UBE4A UBE4B UBFD1 UBIAD1 UBL3 UBL4A UBL5 UBL7 UBN1 UBN2 UBOX5 UBP1 UBQLN1 UBQLN4 UBR1
UBR3 UBR4 UBR5 UBR7 UBTD1 UBTF UBXN1 UBXN10 UBXN11 UBXN2A UBXN2B UBXN4 UBXN6 UBXN7 UBXN8 UCHL3 UCHL5 UCK1 UCKL1 UCN2 UCP2 UEVLD UFC1 UFD1 UFL1
UFM1 UFSP1 UFSP2 UGCG UGDH UGGT1 UGGT2 UGP2 UGT2A3 UGT2B7 UGT8 UHMK1 UHRF1 UHRF2 UIMC1 ULBP1 ULBP3 ULK1 ULK2 ULK3 ULK4 UMAD1 UMPS UNC13A UNC13B
UNC13D UNC45A UNC50 UNC5B UNC5C UNC79 UNC80 UNC93B1 UNG UNK UNKL UPF1 UPF2 UPF3A UPF3B UPK3BL1 UPP1 UPP2 UPRT UQCC1 UQCC4 UQCC5 UQCC6 UQCR10 UQCR11
UQCRC1 UQCRC2 UQCRH UQCRQ URB1 URB2 URGCP URI1 URM1 UROD UROS USB1 USE1 USF1 USF2 USF3 USH1G USHBP1 USO1 USP1 USP10 USP11 USP12 USP13 USP14
USP15 USP16 USP19 USP2 USP20 USP21 USP22 USP24 USP25 USP27X USP28 USP3 USP30 USP32 USP33 USP34 USP35 USP36 USP37 USP38 USP39 USP4 USP40 USP42 USP43
USP45 USP46 USP47 USP48 USP49 USP5 USP53 USP54 USP6NL USP7 USP8 USP9X USPL1 UTP11 UTP14A UTP15 UTP18 UTP23 UTP25 UTP3 UTP4 UTP6 UTRN UTS2B UVRAG
UVSSA UXS1 UXT VAC14 VAMP1 VAMP2 VAMP3 VAMP4 VAMP7 VAMP8 VANGL1 VANGL2 VAPA VAPB VARS1 VARS2 VASH1 VASN VASP VAT1 VAT1L VAV2 VAX2 VCF1 VCF2
VCL VCP VCPIP1 VCPKMT VDAC1 VDAC2 VDAC3 VDR VEGFA VEGFB VEPH1 VEZF1 VEZT VGF VGLL3 VGLL4 VHL VIL1 VILL VIM VIP VIPAS39 VIPR1 VIRMA VKORC1
VLDLR VMA12 VMA21 VMA22 VMAC VMP1 VNN3P VOPP1 VPS11 VPS13A VPS13B VPS13C VPS16 VPS18 VPS25 VPS26A VPS26B VPS26C VPS28 VPS29 VPS33A VPS33B VPS35 VPS35L VPS36
VPS37A VPS37B VPS37C VPS37D VPS39 VPS41 VPS45 VPS4A VPS4B VPS51 VPS52 VPS53 VPS54 VPS72 VPS8 VPS9D1 VRK1 VRK2 VRK3 VRTN VSIG10 VSIG10L VSIG2 VSIG8 VSIR
VSNL1 VTA1 VTI1A VTI1B VWA3B VWA5A VWA5B2 VWA7 VWA8 VWC2L VWCE VWDE VXN WAC WAPL WARS1 WARS2 WAS WASF1 WASF2 WASF3 WASHC2A WASHC2C WASHC3 WASHC4
WASHC5 WASL WBP1 WBP1L WBP2 WBP4 WDCP WDFY1 WDFY2 WDFY3 WDHD1 WDR1 WDR11 WDR12 WDR13 WDR17 WDR18 WDR19 WDR20 WDR24 WDR25 WDR26 WDR27 WDR3 WDR31
WDR33 WDR35 WDR36 WDR37 WDR38 WDR4 WDR41 WDR43 WDR44 WDR45 WDR45B WDR47 WDR48 WDR5 WDR53 WDR54 WDR55 WDR59 WDR5B WDR6 WDR62 WDR7 WDR70 WDR73 WDR74
WDR75 WDR76 WDR81 WDR82 WDR83 WDR83OS WDR86 WDR87 WDR90 WDR91 WDR93 WDSUB1 WDTC1 WEE1 WFDC3 WHR1 WHRN WIPF1 WIPF2 WIPI1 WIPI2 WIZ WLS WNK1 WNK2
WNK4 WNT1 WNT10A WNT11 WNT2 WNT2B WNT3 WNT5A WNT5B WRAP53 WRAP73 WRN WRNIP1 WSB1 WSB2 WTAP WTIP WWC1 WWOX WWTR1 XAB2 XBP1 XIAP XIRP2 XKR8
XKR9 XPC XPNPEP1 XPNPEP3 XPO1 XPO4 XPO5 XPO6 XPO7 XPOT XPR1 XRCC1 XRCC2 XRCC3 XRCC4 XRCC5 XRCC6 XRN1 XRN2 XRRA1 XTBD1 XXYLT1 XYLB YAE1 YAF2
YAP1 YARS1 YBEY YBX1 YBX2 YBX3 YDJC YEATS2 YES1 YIF1A YIF1B YIPF1 YIPF2 YIPF3 YIPF4 YIPF5 YIPF6 YIPF7 YJU2 YJU2B YKT6 YLPM1 YME1L1 YOD1 YPEL1
YPEL2 YPEL3 YPEL4 YPEL5 YRDC YTHDC1 YTHDC2 YTHDF1 YTHDF2 YTHDF3 YWHAB YWHAE YWHAG YWHAH YWHAQ YWHAZ YY1 YY1AP1 ZAP70 ZAR1L ZBBX ZBED11 ZBED4 ZBED5 ZBED6
ZBED8 ZBED8L ZBTB1 ZBTB10 ZBTB12 ZBTB14 ZBTB17 ZBTB18 ZBTB2 ZBTB20 ZBTB21 ZBTB24 ZBTB25 ZBTB26 ZBTB3 ZBTB33 ZBTB34 ZBTB35 ZBTB37 ZBTB38 ZBTB4 ZBTB40 ZBTB41 ZBTB42 ZBTB44
ZBTB45 ZBTB46 ZBTB47 ZBTB48 ZBTB49 ZBTB5 ZBTB6 ZBTB7A ZBTB7B ZBTB7C ZBTB9 ZC2HC1A ZC2HC1C ZC3H10 ZC3H11A ZC3H12A ZC3H12C ZC3H12D ZC3H13 ZC3H14 ZC3H15 ZC3H18 ZC3H3 ZC3H4 ZC3H6
ZC3H7A ZC3H7B ZC3H8 ZC3HAV1 ZC3HC1 ZC4H2 ZCCHC14 ZCCHC18 ZCCHC2 ZCCHC24 ZCCHC4 ZCCHC7 ZCCHC8 ZCCHC9 ZCRB1 ZCWPW1 ZCWPW2 ZDHHC1 ZDHHC12 ZDHHC13 ZDHHC14 ZDHHC16 ZDHHC17 ZDHHC18 ZDHHC2
ZDHHC21 ZDHHC23 ZDHHC24 ZDHHC4 ZDHHC5 ZDHHC6 ZDHHC7 ZDHHC8 ZDHHC9 ZEB1 ZEB2 ZER1 ZFAND1 ZFAND2A ZFAND2B ZFAND3 ZFAND4 ZFAND5 ZFAND6 ZFAT ZFC3H1 ZFHX2 ZFHX3 ZFHX4 ZFP1
ZFP14 ZFP2 ZFP28 ZFP30 ZFP36 ZFP36L1 ZFP36L2 ZFP37 ZFP42 ZFP62 ZFP64 ZFP69 ZFP69B ZFP82 ZFP90 ZFP91 ZFP91-CNTF ZFPL1 ZFPM1 ZFR ZFR2 ZFTA ZFTRAF1 ZFX ZFY
ZFYVE1 ZFYVE16 ZFYVE19 ZFYVE21 ZFYVE26 ZFYVE27 ZFYVE28 ZFYVE9 ZG16B ZGPAT ZGRF1 ZHX1 ZHX1-C8orf76 ZHX3 ZIK1 ZKSCAN1 ZKSCAN2 ZKSCAN3 ZKSCAN4 ZKSCAN5 ZKSCAN7 ZKSCAN8 ZMAT1 ZMAT3 ZMAT5
ZMIZ1 ZMIZ2 ZMPSTE24 ZMYM2 ZMYM4 ZMYM5 ZMYM6 ZMYND11 ZMYND12 ZMYND15 ZMYND19 ZMYND8 ZNF10 ZNF101 ZNF106 ZNF107 ZNF112 ZNF114 ZNF117 ZNF12 ZNF121 ZNF132 ZNF133 ZNF135 ZNF136
ZNF138 ZNF140 ZNF141 ZNF142 ZNF143 ZNF146 ZNF148 ZNF155 ZNF160 ZNF165 ZNF169 ZNF174 ZNF18 ZNF180 ZNF181 ZNF182 ZNF184 ZNF185 ZNF189 ZNF19 ZNF195 ZNF197 ZNF2 ZNF20 ZNF200
ZNF202 ZNF205 ZNF207 ZNF211 ZNF212 ZNF213 ZNF214 ZNF217 ZNF219 ZNF221 ZNF223 ZNF224 ZNF225 ZNF226 ZNF227 ZNF23 ZNF230 ZNF232 ZNF233 ZNF234 ZNF235 ZNF236 ZNF24 ZNF248 ZNF25
ZNF250 ZNF251 ZNF256 ZNF26 ZNF260 ZNF263 ZNF264 ZNF266 ZNF268 ZNF273 ZNF274 ZNF275 ZNF276 ZNF277 ZNF28 ZNF280C ZNF280D ZNF281 ZNF282 ZNF283 ZNF284 ZNF286A ZNF292 ZNF296 ZNF3
ZNF30 ZNF300 ZNF302 ZNF304 ZNF316 ZNF317 ZNF318 ZNF319 ZNF32 ZNF320 ZNF321P ZNF322 ZNF324 ZNF324B ZNF326 ZNF329 ZNF331 ZNF333 ZNF334 ZNF335 ZNF337 ZNF33A ZNF34 ZNF341 ZNF343
ZNF346 ZNF347 ZNF350 ZNF354A ZNF354B ZNF354C ZNF362 ZNF367 ZNF383 ZNF384 ZNF385A ZNF385C ZNF385D ZNF391 ZNF394 ZNF395 ZNF396 ZNF397 ZNF398 ZNF404 ZNF408 ZNF41 ZNF410 ZNF414 ZNF415
ZNF416 ZNF417 ZNF419 ZNF420 ZNF425 ZNF426 ZNF428 ZNF43 ZNF431 ZNF432 ZNF433 ZNF436 ZNF438 ZNF439 ZNF44 ZNF440 ZNF441 ZNF442 ZNF443 ZNF444 ZNF445 ZNF446 ZNF449 ZNF45 ZNF451
ZNF460 ZNF461 ZNF462 ZNF468 ZNF470 ZNF473 ZNF474 ZNF48 ZNF483 ZNF484 ZNF485 ZNF487 ZNF488 ZNF490 ZNF493 ZNF496 ZNF497 ZNF500 ZNF501 ZNF503 ZNF507 ZNF510 ZNF511 ZNF511-PRAP1 ZNF512
ZNF512B ZNF513 ZNF514 ZNF517 ZNF518A ZNF519 ZNF521 ZNF524 ZNF526 ZNF527 ZNF528 ZNF529 ZNF530 ZNF532 ZNF536 ZNF544 ZNF546 ZNF547 ZNF548 ZNF549 ZNF551 ZNF554 ZNF555 ZNF557 ZNF558
ZNF561 ZNF562 ZNF564 ZNF565 ZNF567 ZNF568 ZNF569 ZNF57 ZNF570 ZNF572 ZNF574 ZNF575 ZNF576 ZNF579 ZNF580 ZNF581 ZNF582 ZNF583 ZNF584 ZNF585A ZNF585B ZNF587 ZNF587B ZNF589 ZNF592
ZNF593 ZNF594 ZNF596 ZNF598 ZNF599 ZNF600 ZNF605 ZNF606 ZNF607 ZNF609 ZNF611 ZNF613 ZNF616 ZNF619 ZNF620 ZNF621 ZNF622 ZNF623 ZNF624 ZNF627 ZNF628 ZNF629 ZNF638 ZNF639 ZNF644
ZNF646 ZNF649 ZNF653 ZNF654 ZNF655 ZNF658 ZNF664 ZNF668 ZNF669 ZNF670 ZNF670-ZNF695 ZNF672 ZNF674 ZNF682 ZNF684 ZNF687 ZNF688 ZNF689 ZNF69 ZNF691 ZNF692 ZNF695 ZNF696 ZNF697 ZNF699
ZNF7 ZNF70 ZNF700 ZNF701 ZNF703 ZNF706 ZNF707 ZNF708 ZNF709 ZNF71 ZNF710 ZNF713 ZNF717 ZNF721 ZNF74 ZNF740 ZNF746 ZNF747 ZNF75D ZNF76 ZNF761 ZNF764 ZNF765 ZNF766 ZNF768
ZNF77 ZNF770 ZNF771 ZNF773 ZNF774 ZNF775 ZNF778 ZNF780A ZNF781 ZNF782 ZNF783 ZNF784 ZNF785 ZNF786 ZNF787 ZNF789 ZNF79 ZNF790 ZNF791 ZNF792 ZNF799 ZNF800 ZNF805 ZNF808 ZNF81
ZNF816 ZNF821 ZNF827 ZNF829 ZNF83 ZNF830 ZNF837 ZNF839 ZNF84 ZNF841 ZNF843 ZNF846 ZNF85 ZNF860 ZNF862 ZNF865 ZNF875 ZNF878 ZNF879 ZNF888 ZNF891 ZNF91 ZNFX1 ZNG1B ZNG1C
ZNG1E ZNG1F ZNHIT1 ZNHIT2 ZNHIT3 ZNHIT6 ZNRD2 ZNRF1 ZNRF2 ZNRF3 ZP1 ZP3 ZPBP ZPR1 ZRANB2 ZRANB3 ZRSR2 ZSCAN12 ZSCAN16 ZSCAN2 ZSCAN20 ZSCAN22 ZSCAN23 ZSCAN25 ZSCAN26
ZSCAN29 ZSCAN30 ZSCAN32 ZSCAN5A ZSCAN9 ZSWIM1 ZSWIM2 ZSWIM3 ZSWIM4 ZSWIM6 ZSWIM7 ZSWIM8 ZSWIM9 ZUP1 ZW10 ZWILCH ZXDC ZYG11A ZYX ZZEF1 ZZZ3

Transcription factor: ETV5 (ETS variant transcription factor 5)
